Phenotype: choroid plexus telencephalic ventricle
Species: Danio rerio
Database: ZFIN single-gene phenotypes, by affected structure or process
Description: Choroid plexus that is part of the telencephalic ventricle.
Identifier: ZFA:0001447
Parent terms: is a choroid plexus; part of telencephalic ventricle
Aspect: zebrafish anatomy

Genes whose perturbation gives this phenotype (3):
- unm_zf628: (increased width) unm_zf628<zf628/zf628>; sj2Tg ZDB-PUB-141127-2
- unm_zf630: (increased width) unm_zf630<zf630/zf630>; sj2Tg ZDB-PUB-141127-2
- unm_zf631: (increased width) unm_zf631<zf631/zf631>; sj2Tg ZDB-PUB-141127-2
